Organism: Homo sapiens
Source: Enrichr library Rare Diseases GeneRIF ARCHS4 Predictions
Set type: genes associated with a disease
Resource: https://www.ncbi.nlm.nih.gov/gene/about-generif

Genes (200):
ABLIM2, ABRA, ACHE, ACSM5, ACTA1, ACTN3, ADH1C, ADSS1, AGL, AK1, ALPK3, AMPD1, ANKRD23, APOBEC2, ARHGEF10L, ART1, ASB10, ASB2, ASB5, ATP2A1, BIN1, C10orf71, C8A, C8B, CA3,
CACNA1S, CACNA2D1, CACNB1, CACNG1, CALML6, CAND2, CAP2, CASQ1, CAV3, CAVIN4, CFL2, CH17-472G23.4, CKM, CLCN1, CLIC5, CLTCL1, CMYA5, COQ8A, CORO6, COX6A2, CRAT, CYP2C8, CYP2C9, CYP2E1, DCAF6,
DES, DHRS7C, DNAJB5, DUSP13B, DUSP29, ENO3, F9, FAM47E-STBD1, FBP2, FBXO40, FHL1, FHL3, FITM1, FNDC5, FXYD1, FYCO1, GAMT, GNA11, GPT, GYS1, HJV, HP, HSPB2, HSPB2-C11orf52, HSPB6,
ITIH1, ITIH4, JPH1, JPH2, KCNJ12, KIF1B, KIF1C, KLHL38, KLHL40, KLHL41, LDB3, LDHD, LMOD2, LRRC14B, LRRC20, LRRC39, MAP4, MAST2, MAT1A, MB, MBL2, MSS51, MTND4P20, MYADML2, MYBPC1,
MYBPC2, MYF6, MYH1, MYH2, MYL1, MYL11, MYLK2, MYO18A, MYO18B, MYOM1, MYOM3, MYOT, MYOZ1, MYOZ3, MYPN, NEB, NFE2L1, NR1H4, NR1I2, NRAP, NT5C1A, OBSCN, OPTN, PACSIN3, PCBP4,
PCK1, PDE4DIP, PDLIM3, PEBP4, PERM1, PFKFB1, PFKM, PGAM2, PGM1, PKIA, PLG, PLPP7, PPDPFL, PPP1R3A, PPP1R3C, PPP2R3A, PRKAG3, PROB1, PYGM, RBM24, RP11-451G4.2, RP11-766F14.2, RP5-966M1.6, RPL3L, RPL7P3,
RTN2, SCN4A, SEC16B, SEMA6C, SETD7, SGCA, SGCG, SH3BGR, SHISA4, SLC25A4, SLN, SMCO1, SMPX, SMTNL1, SMTNL2, SMYD1, SPEG, SRL, SRPK3, STBD1, STYXL2, SVIL, SYNM, SYNPO, SYPL2,
TACC2, TCAP, TCEA3, TMEM38A, TMEM52, TMOD4, TNNC1, TNNC2, TNNI1, TNNI2, TNNT1, TNNT3, TPM2, TRDN, TRIM54, TTN, TXLNB, UCP3, UGT1A4, UGT2B7, UNC45B, USP13, VGLL2, XIRP2, YIPF7

Set: Charlie M syndrome
